# negative regulation of leukocyte migration

Organism: Sus scrofa
Source: Gene Ontology annotations
Aspect: biological process
Evidence codes: IEA electronic annotation

Any process that stops, prevents, or reduces the frequency, rate, or extent of leukocyte migration.

Genes annotated directly (2):
- ADTRP (androgen dependent TFPI regulating protein): involved in, IEA
- HOXA7 (homeobox A7): involved in, IEA

Further genes annotated to more specific terms (25):
- LRCH1 (leucine rich repeats and calponin homology domain containing 1)
- MIA3 (MIA SH3 domain ER export factor 3)
- MIF (macrophage migration inhibitory factor)
- CD69 (CD69 molecule)
- CCL28 (C-C motif chemokine ligand 28)
- APOD (apolipoprotein D)
- KLRK1 (killer cell lectin like receptor K1)
- GCSAM (germinal center associated signaling and motility)
- EMILIN1 (elastin microfibril interfacer 1)
- CXCL12 (C-X-C motif chemokine ligand 12)
- BCR (BCR activator of RhoGEF and GTPase)
- CCL25 (C-C motif chemokine ligand 25)
- DUSP1 (dual specificity phosphatase 1)
- CCL2 (chemokine (C-C motif) ligand 2)
- STAP1 (signal transducing adaptor family member 1)
- SLIT2 (slit guidance ligand 2)
- C5AR2 (complement C5a receptor 2)
- NBL1 (NBL1, DAN family BMP antagonist)
- DPP4 (dipeptidyl peptidase 4)
- TNFAIP6 (TNF alpha induced protein 6)
- IL27RA (interleukin 27 receptor subunit alpha)
- PTGER4 (prostaglandin E receptor 4)
- C5 (complement C5)
- CCN3 (cellular communication network factor 3)
- PADI2 (peptidyl arginine deiminase 2)

Identifier: GO:0002686
Synonyms: down regulation of leukocyte migration; down-regulation of leukocyte migration; downregulation of leukocyte migration; negative regulation of immune cell migration; negative regulation of leucocyte migration
Parent terms: is a negative regulation of immune system process; is a regulation of leukocyte migration; is a negative regulation of cell migration
Regulates: negatively regulates leukocyte migration
Child terms with annotated genes: negative regulation of leukocyte chemotaxis (13); negative regulation of cellular extravasation (6); negative regulation of mononuclear cell migration (18); negative regulation of neutrophil migration (4); negative regulation of eosinophil migration (1)
